RABGGTB (Homo sapiens): relations recorded in curated interaction databases

RABGGTB interacts with AAR2 (BioGRID) [PMID 28515276]; ABRAXAS1 (IntAct/BioGRID) [PMID 26186194, 28514442, 33961781]; ACOT9 (IntAct/BioGRID) [PMID 26186194, 28514442, 33961781]; AKAP11 (IntAct/BioGRID) [PMID 26186194, 28514442, 33961781]; ALAS2 (HPRD) [PMID 546546]; ARAF (BIND/IntAct/BioGRID/HPRD) [PMID 12620389]; ARHGEF6 (IntAct/BioGRID) [PMID 26186194, 28514442, 33961781]; B4GALT7 (IntAct/BioGRID) [PMID 25416956, 32296183]; BORA (IntAct/BioGRID) [PMID 26186194, 28514442, 33961781]; CALCOCO1 (IntAct/BioGRID) [PMID 26186194, 28514442, 33961781]; CFH (BioGRID) [PMID 34943047]; CHM (HPRD) [PMID 11141079, 12620235]; CHML (BioGRID/HPRD) [PMID 12535645, 33961781]; CLEC16A (BioGRID) [PMID 36538041]; FAM219A (IntAct/BioGRID) [PMID 26186194, 28514442, 33961781]; FBXL2 (BioGRID) [PMID 24035498]; FBXL20 (IntAct/BioGRID) [PMID 28514442, 33961781]; FOXK1 (IntAct/BioGRID) [PMID 26186194, 28514442, 33961781]; GIT1 (IntAct/BioGRID) [PMID 26186194, 28514442, 33961781]; GIT2 (IntAct/BioGRID) [PMID 26186194, 28514442, 33961781]; GNB1L (IntAct/BioGRID) [PMID 26186194, 28514442, 33961781]; HOOK1 (IntAct/BioGRID) [PMID 26186194, 28514442, 33961781]; HRAS (IntAct/BioGRID) [PMID 26186194, 28514442, 33961781]; IGFBP6 (IntAct/BioGRID) [PMID 32296183]; INPP5A (IntAct/BioGRID) [PMID 26186194, 28514442, 33961781].
RABGGTB interacts with IRF6 (BioGRID) [PMID 35831314]; ITFG1 (BioGRID) [PMID 25437307]; LMBR1L (BioGRID) [PMID 31073040]; LRRK2 (IntAct) [PMID 31046837]; MAGED4 (BioGRID) [PMID 26186194]; MAGED4B (BioGRID) [PMID 26186194]; MAP1LC3B (BioGRID) [PMID 33545068]; MAP4K5 (BioGRID) [PMID 32640226]; MCM3 (IntAct/BioGRID) [PMID 28514442]; MCM5 (BioGRID) [PMID 26186194]; MCMBP (IntAct/BioGRID) [PMID 26186194, 28514442, 33961781]; NCOA1 (IntAct/BioGRID) [PMID 26186194, 28514442, 33961781]; NOTCH2 (IntAct/BioGRID) [PMID 26186194, 28514442, 33961781]; NOTCH3 (IntAct/BioGRID) [PMID 26186194, 28514442, 33961781]; NPSR1 (IntAct/BioGRID) [PMID 28298427]; NRAS (IntAct/BioGRID) [PMID 26186194, 28514442]; PALM (IntAct/BioGRID) [PMID 26186194, 28514442, 33961781]; PGBD5 (IntAct/BioGRID) [PMID 26186194, 28514442, 33961781]; PIP5K1A (IntAct/BioGRID) [PMID 26186194, 28514442, 33961781]; PIP5K1C (IntAct/BioGRID) [PMID 26186194, 28514442, 33961781]; PIPSL (IntAct/BioGRID) [PMID 26186194, 28514442, 33961781]; PPP1R16A (IntAct/BioGRID) [PMID 26186194, 28514442, 33961781]; PRKACB (IntAct/BioGRID) [PMID 26186194, 28514442, 33961781]; PRKAR1B (BioGRID) [PMID 26186194, 33961781]; PRRC2C (IntAct/BioGRID) [PMID 26186194, 28514442].
RABGGTB interacts with PSKH2 (IntAct/BioGRID) [PMID 26186194, 28514442, 33961781]; PTAR1 (IntAct/BioGRID) [PMID 26186194, 28514442, 33961781, 35271311]; PTP4A1 (IntAct/BioGRID) [PMID 26186194, 28514442, 33961781]; PTP4A2 (IntAct/BioGRID/HPRD) [PMID 11447212, 26186194, 28514442, 33961781]; PXN (IntAct/BioGRID) [PMID 26186194, 28514442, 33961781]; RAB11A (HPRD) [PMID 9719562]; RAB17 (BioGRID) [PMID 26186194]; RAB1A (HPRD) [PMID 7991565]; RAB26 (BioGRID) [PMID 33961781]; RAB27A (HPRD) [PMID 12802062]; RAB31 (IntAct/BioGRID) [PMID 26186194, 28514442, 33961781]; RAB37 (IntAct/BioGRID) [PMID 25416956]; RAB3A (BioGRID/HPRD) [PMID 8706741]; RAB40B (IntAct/BioGRID) [PMID 26186194, 28514442, 33961781]; RAB40C (IntAct/BioGRID) [PMID 26186194, 28514442, 33961781]; RAB5A (IntAct/BioGRID/HPRD) [PMID 7991565, 28514442, 29568061]; RAB6A (HPRD) [PMID 8175798]; RAB6B (IntAct/BioGRID) [PMID 28514442, 33961781]; RAB7A (HPRD) [PMID 11141079, 11591706]; RAB7B (IntAct/BioGRID) [PMID 28514442, 33961781]; RAB8A (IntAct) [PMID 26824392]; RAB9A (IntAct/BioGRID) [PMID 28514442, 33961781]; RAB9B (IntAct/BioGRID) [PMID 26186194, 28514442]; RABGGTA (IntAct/BioGRID/HPRD) [PMID 12620235, 26186194, 26344197, 28514442, 32296183, 33961781 and 1 more]; RAP2A (IntAct/BioGRID) [PMID 26186194, 28514442, 33961781].
RABGGTB interacts with RAP2C (IntAct/BioGRID) [PMID 28514442, 33961781, 35271311]; RHOBTB3 (IntAct/BioGRID) [PMID 26186194, 28514442, 33961781]; RNF4 (BioGRID) [PMID 29180619]; RPS14 (BioGRID) [PMID 35831314]; RRAGB (BioGRID) [PMID 33961781]; RRAS2 (BioGRID) [PMID 26186194, 33961781]; SH3GLB1 (IntAct/BioGRID) [PMID 23414517]; SHARPIN (BioGRID) [PMID 28775156]; TAF6 (BioGRID) [PMID 35831314]; TAFA1 (IntAct/BioGRID) [PMID 25416956]; TMEM25 (IntAct/BioGRID) [PMID 25416956]; TRIM33 (IntAct/BioGRID) [PMID 26186194, 28514442, 33961781]; TRIM67 (BioGRID) [PMID 36215168]; TRMT2B (IntAct/BioGRID) [PMID 26186194, 28514442, 33961781]; UBE2Z (BioGRID) [PMID 33961781]; USP48 (BioGRID) [PMID 35831314]; WDR4 (IntAct/BioGRID) [PMID 25416956, 32296183]; YKT6 (IntAct/BioGRID) [PMID 26186194, 28514442, 33961781]; ZC3HAV1L (IntAct/BioGRID) [PMID 26186194, 28514442, 33961781]; ZDHHC5 (IntAct) [PMID 31402609]; ZRANB1 (BioGRID) [PMID 35944360].
RABGGTB is in a complex with RABGGTA (IntAct) [PMID 12702202, 14681455].